Golgi cis cisterna membrane (GO:1990674)
Mus musculus, miEAA, GO Annotations indirect mature

microRNAs (12):
mmu-miR-149-5p mmu-miR-17-5p mmu-miR-1892 mmu-miR-190a-5p mmu-miR-19b-3p mmu-miR-340-5p mmu-miR-425-5p mmu-miR-5113 mmu-miR-5120 mmu-miR-703 mmu-miR-871-5p mmu-miR-9-5p
